Organism: Mus musculus
Source: Rat Genome Database disease ontology annotations
Evidence codes: IAGP association of genotype and phenotype; ISO sequence orthology

Genes annotated directly (1):
- P3h1 (prolyl 3-hydroxylase 1): IAGP from MouseDO; ISO from CTD; ISO from OMIM; 1 more

Disease: osteogenesis imperfecta type 8
An osteogenesis imperfecta that has material basis in mutation in the P3H1 gene on chromosome 1p34.2.
Identifier: DOID:0110336
Synonyms: OI8; OI, TYPE VIII; osteogenesis imperfecta type VIII; P3H1-RELATED CONDITION
Parent terms: is a autosomal recessive disease; is a osteogenesis imperfecta
